Human adenovirus 6 maturation protein pIVa2 (gene: pIVa2)
Homo sapiens, Enrichr library Virus-Host PPI P-HIPSTer 2020

Set type: human proteins that interact, or are predicted to interact, with a virus or viral protein
Resource: http://phipster.org/

Genes (61):
- ABCC10 (ATP binding cassette subfamily C member 10)
- CFTR (CF transmembrane conductance regulator)
- ITGA4 (integrin subunit alpha 4)
- STAT3 (signal transducer and activator of transcription 3)
- ABCC12 (ATP binding cassette subfamily C member 12)
- BRCA1 (BRCA1 DNA repair associated)
- APP (amyloid beta precursor protein)
- ABCA7 (ATP binding cassette subfamily A member 7)
- ABCA5 (ATP binding cassette subfamily A member 5)
- ABCA6 (ATP binding cassette subfamily A member 6)
- MSN (moesin)
- FN1 (fibronectin 1)
- ABCD2 (ATP binding cassette subfamily D member 2)
- YWHAB (tyrosine 3-monooxygenase/tryptophan 5-monooxygenase activation protein beta)
- ABCC2 (ATP binding cassette subfamily C member 2)
- PKM (pyruvate kinase M1/2)
- GRB2 (growth factor receptor bound protein 2)
- YWHAQ (tyrosine 3-monooxygenase/tryptophan 5-monooxygenase activation protein theta)
- ABCB1 (ATP binding cassette subfamily B member 1)
- ABCB11 (ATP binding cassette subfamily B member 11)
- SFN (stratifin)
- ABCA3 (ATP binding cassette subfamily A member 3)
- TAP2 (transporter 2, ATP binding cassette subfamily B member)
- ABCA8 (ATP binding cassette subfamily A member 8)
- SRC (SRC proto-oncogene, non-receptor tyrosine kinase)
- ABCC6 (ATP binding cassette subfamily C member 6)
- ABCC8 (ATP binding cassette subfamily C member 8)
- ABCA10 (ATP binding cassette subfamily A member 10)
- UBD (ubiquitin like modifier D)
- ABCC3 (ATP binding cassette subfamily C member 3)
- ABCA13 (ATP binding cassette subfamily A member 13)
- ABCF3 (ATP binding cassette subfamily F member 3)
- ABCA1 (ATP binding cassette subfamily A member 1)
- ABCF2 (ATP binding cassette subfamily F member 2)
- UBC (ubiquitin C)
- EZR (ezrin)
- ABCC9 (ATP binding cassette subfamily C member 9)
- ABCG8 (ATP binding cassette subfamily G member 8)
- VCP (valosin containing protein)
- TERF2 (telomeric repeat binding factor 2)
- ABCG4 (ATP binding cassette subfamily G member 4)
- ABCE1 (ATP binding cassette subfamily E member 1)
- RAD23B (RAD23 nucleotide excision repair protein B)
- ATM (ATM serine/threonine kinase)
- ABCC5 (ATP binding cassette subfamily C member 5)
- ESR1 (estrogen receptor 1)
- YWHAH (tyrosine 3-monooxygenase/tryptophan 5-monooxygenase activation protein eta)
- ABCG5 (ATP binding cassette subfamily G member 5)
- ABCC11 (ATP binding cassette subfamily C member 11)
- ABCA9 (ATP binding cassette subfamily A member 9)
- ABCB9 (ATP binding cassette subfamily B member 9)
- TK1 (thymidine kinase 1)
- STAT1 (signal transducer and activator of transcription 1)
- YWHAE (tyrosine 3-monooxygenase/tryptophan 5-monooxygenase activation protein epsilon)
- ABCC1 (ATP binding cassette subfamily C member 1 (ABCC1 blood group))
- ABCB5 (ATP binding cassette subfamily B member 5)
- ABCG1 (ATP binding cassette subfamily G member 1)
- OPA1 (OPA1 mitochondrial dynamin like GTPase)
- YWHAG (tyrosine 3-monooxygenase/tryptophan 5-monooxygenase activation protein gamma)
- TAP1 (transporter 1, ATP binding cassette subfamily B member)
- YWHAZ (tyrosine 3-monooxygenase/tryptophan 5-monooxygenase activation protein zeta)
